Organism: Homo sapiens
Source: Harmonizome dataset COMPARTMENTS Text-mining Protein Localization Evidence Scores
Set type: cellular component
Association: protein-cellular component associations from automated text-mining of biomedical literature
Measurement: association by text-mining

Genes (414):
VCL, FN1, PXN, CDC42, RAC3, RAC1, AKT1, ARHGAP35, SRC, CDH5, FMN1, TPM1, MYLK, ZYX, ROCK1, FHOD1, SRF, SAR1A, PALLD, RAP2B, ARF3, RAB1B, MCF2, RHOB, TGFB1,
PPP1R12A, VASP, SLC25A16, CALD1, SDC4, PFN1, PAK1, SEBOX, MYLK3, RND3, ROCK1P1, PTK2, ACTG1, PFN4, CDH1, PFN2, RTKN, GSN, CTTN, FSCN1, ROCK2, CRK, TJP1, MSN, PLEK,
ARHGAP1, PKN1, MPRIP, RDX, ARHGAP18, EZR, MYL12A, STARD13, ITGB1, ARHGEF1, MBTPS1, RAC2, ACTN4, ARHGDIA, OCLN, CCN2, ACTB, PTPN11, ACTN1, HRAS, ILK, ZHX2, LIMK2, MYL2, RND2,
MYO5A, CDH2, CD44, JUN, ITGB8, TPM3, MMP2, SORBS2, ALB, MYOC, MAPK14, TNS1, ARHGEF5, TNC, ITGB6, CALM3, CALM2, CALM1, VAV2, DLC1, DNM2, SMAD2, LIMK1, ITGA5, FSCN3,
VEGFA, ITGB4, MRTFA, ITGB7, FSCN2, TMSB10, ARHGEF18, BCAR1, F2R, DAAM1, TRIP6, RASA1, SYNPO, EGFR, GRP, MICALL2, RND1, TAGLN, ARHGEF25, MYH11, PAK4, ITGB3, MAPK11, NOS3, CTNND1,
AKAP13, KNG1, TPM2, FGF2, ITGB2, FLNB, MAPKAPK2, ARHGEF12, MAPK8, MMP9, ICAM1, TESK1, MARCKS, ARHGAP31, TTN, GNAQ, TIAM1, NPHS1, S100A13, CAV1, S1PR2, MYOCD, SEPTIN5, GMIP, ARHGEF2,
PLS1, ARHGAP28, PSMC6, SDC2, EDN1, ABL2, PTPN12, SMTN, RHPN1, RHPN2, ARHGAP29, MYH9, KANK4, PCDHB3, PTPRD, ITGAV, TNF, NCK2, NEXN, PRRX2, CCND1, PDGFB, FLNA, TMSB15A, CDC42EP5,
ARF6, KANK3, DIAPH3, LIMA1, FYN, IGF1, DAPK3, RHOU, LPP, ARHGAP17, MARK2, TMIGD2, GAS2L2, ARAP3, ARHGAP24, FGF1, HGF, FXYD5, VAV1, SOX9, ARHGDIG, ARHGAP30, CDKN1A, GIT2, SEPTIN9,
CFL1, CRIP2, TMSB4X, CBL, PTPN3, ALPG, ALPL, ALPP, GPR52, MYL9, VCAM1, MYOM2, CDH11, PLG, ARHGAP9, ARHGAP11A, PRICKLE4, MMP14, NUDT16L1, ARAP2, TGFB2, CHCHD2, PCDHA1, CDKN2A, ARHGEF17,
PPP1R14A, TMOD4, RACK1, FOS, MAP2K1, TESK2, INS, FRMD4A, SMAD3, SMURF1, CRIP1, FBLN7, SLC16A11, LPAR4, ADGRF5, SACS, PPM1E, MMP1, TRPC1, ADAMTS8, PLAU, CTTNBP2NL, CNN3, ABLIM2, S100A4,
GSTM3, SYNE2, ACTN2, THBS1, GRK1, ARHGAP6, MAPK3, SIRPA, KISS1R, S100A2, SORBS1, STK25, ARHGEF10L, COL18A1, DVL2, SHROOM2, TRIP10, CLDN5, SEPTIN11, SELE, MIR145, ADAM12, GAS2, PARP1, PI15,
GAS2L1, ESAM, PF4, CNN1, GRB2, ACTC1, PTGS2, RHOQ, GIT1, KANK1, CLMP, ABI3BP, PLD2, ITGA2, ACAN, ZMYND8, AKAP12, PDCL3, TYRO3, CDC42EP2, RHOD, GPR4, FNDC3B, FERMT2, CASP3,
DIRAS3, GJA1, FAM131C, DES, CXCL12, RRAD, PLXNB1, RHOA, FGD5, GSTA3, DOCK1, GSTA4, GSTA2, EDA, GSTA1, CORO2A, RALA, WASL, EPB41, PLD1, FHOD3, S1PR1, SEPTIN2, ARHGEF7, KRAS,
HECTD1, CDC42BPA, GFAP, RPS6KB1, KANK2, TNXA, TNXB, BEND3, NAA25, NOX4, MET, LPAR1, KDR, ITGB5, SPRY1, WNT5A, CLDN7, TGFB3, TES, PKN3, ARHGAP15, C2CD4A, EDNRB, ROR1, RAB13,
OPHN1, EFNA1, GPR45, CTNNB1, DIXDC1, CNR1, C2CD4B, STAT3, TFG, DECR1, SFTPA1, UBXN11, ARL4A, WASF3, EDNRA, PARVB, EXOC1, MYO1A, COL1A1, MYPN, ARHGEF10, TUBA1A, MAPK1, PAPLN, KISS1,
EXOC3, DNASE1, MTOR, PTCH1, SYNE1, PLCG1, RIPK4, DVL1, BMX, CDK4, EPS8, ZFP36L2, POMC, AMOT, SOCS4, CRNN, CLDN1, APBB1IP, THY1, INPP5K, LGALS8, RAB10, ZEB1, NRAS, SNAI1,
RAPGEF3, WNT3A, PTGER1, OLFM1, NCKIPSD, FBXL19, SPP1, MCF2L, CCL2, RHOBTB1, ASAP3, GAS2L3, MICAL3, HMCN1

Set: stress fiber
A contractile actin filament bundle that consists of short actin filaments with alternating polarity, cross-linked by alpha-actinin and possibly other actin bundling proteins, and with myosin present in a periodic distribution along the fiber. (Gene Ontology, GO_0001725)
